Organism: Homo sapiens
Source: miEAA, HMDD precursor

microRNAs (3):
hsa-mir-320a, hsa-mir-622, hsa-mir-429

microRNA set: MALT Lymphoma
